Organism: Drosophila melanogaster
Source: Gene Ontology annotations
Aspect: molecular function
Evidence codes: ISS sequence or structural similarity

Genes annotated directly (1):
- CG2938 (uncharacterized protein): enables, ISS

GO term: N-acetylneuraminate 9-O-acetyltransferase activity
Catalysis of the reaction: CMP-N-acetyl-beta-neuraminate + acetyl-CoA = CMP-N-acetyl-9-O-acetyl-beta-neuraminate + CoA.
Identifier: GO:0047186
Synonyms: N-acetylneuraminate 7-O(or 9-O)-acetyltransferase activity
Parent terms: is a O-acetyltransferase activity
